GOBP_ENDOSOME_TO_LYSOSOME_TRANSPORT
Homo sapiens, MSigDB 2026.2.Hs, GO biological process

endosome to lysosome transport

Exact source: GO:0008333

Members (63):
- ADRB2 (adrenoceptor beta 2)
- AKTIP (AKT interacting protein)
- ALDH7A1 (aldehyde dehydrogenase 7 family member A1)
- AP3D1 (adaptor related protein complex 3 subunit delta 1)
- ARL8B (ARF like GTPase 8B)
- ATG14 (autophagy related 14)
- BECN2 (beclin 2)
- BIN1 (bridging integrator 1)
- CHMP1A (charged multivesicular body protein 1A)
- CHMP1B (charged multivesicular body protein 1B)
- CHMP2A (charged multivesicular body protein 2A)
- CHMP2B (charged multivesicular body protein 2B)
- CHMP3 (charged multivesicular body protein 3)
- CHMP4A (charged multivesicular body protein 4A)
- CHMP4B (charged multivesicular body protein 4B)
- CHMP4C (charged multivesicular body protein 4C)
- CHMP5 (charged multivesicular body protein 5)
- CHMP6 (charged multivesicular body protein 6)
- CHMP7 (charged multivesicular body protein 7)
- DENND3 (DENN domain containing 3)
- DTX3L (deltex E3 ubiquitin ligase 3L)
- EPG5 (ectopic P-granules 5 autophagy tethering factor)
- FHIP1B (FHF complex subunit HOOK interacting protein 1B)
- GPRASP1 (G protein-coupled receptor associated sorting protein 1)
- HMGXB4 (HMG-box containing 4)
- HOOK1 (hook microtubule tethering protein 1)
- HOOK2 (hook microtubule tethering protein 2)
- HOOK3 (hook microtubule tethering protein 3)
- KIF13A (kinesin family member 13A)
- LYST (lysosomal trafficking regulator)
- MGRN1 (mahogunin ring finger 1)
- MTM1 (myotubularin 1)
- MVB12A (multivesicular body subunit 12A)
- PLEKHF1 (pleckstrin homology and FYVE domain containing 1)
- PLEKHF2 (pleckstrin homology and FYVE domain containing 2)
- RAB12 (RAB12, member RAS oncogene family)
- RAB7A (RAB7A, member RAS oncogene family)
- RAB7B (RAB7B, member RAS oncogene family)
- RHOB (ras homolog family member B)
- RILP (Rab interacting lysosomal protein)
- RUFY4 (RUN and FYVE domain containing 4)
- SCYL2 (SCY1 like pseudokinase 2)
- SNAPIN (SNAP associated protein)
- SNX16 (sorting nexin 16)
- SNX27 (sorting nexin 27)
- SNX32 (sorting nexin 32)
- SORT1 (sortilin 1)
- TGFBRAP1 (transforming growth factor beta receptor associated protein 1)
- TPCN2 (two pore segment channel 2)
- TRAK1 (trafficking kinesin protein 1)
- TRAK2 (trafficking kinesin protein 2)
- UBXN6 (UBX domain protein 6)
- VAMP7 (vesicle associated membrane protein 7)
- VCP (valosin containing protein)
- VIPAS39 (VPS33B interacting protein, apical-basolateral polarity regulator, spe-39 homolog)
- VPS11 (VPS11 core subunit of CORVET and HOPS complexes)
- VPS16 (VPS16 core subunit of CORVET and HOPS complexes)
- VPS18 (VPS18 core subunit of CORVET and HOPS complexes)
- VPS33A (VPS33A core subunit of CORVET and HOPS complexes)
- VPS39 (VPS39 subunit of HOPS complex)
- VPS41 (VPS41 subunit of HOPS complex)
- VPS4A (vacuolar protein sorting 4 homolog A)
- VPS4B (vacuolar protein sorting 4 homolog B)
